# SC-28195 (KLF9)

Organism: Homo sapiens
Source: Harmonizome dataset NURSA Protein Complexes
Set type: protein complex
Association: protein-protein complex associations by identification of protein in complex recovered using IP-MS
Measurement: protein complex by immuno-precipitation followed by mass spectrometry

Genes (302):
ACADVL ACLY ACTB ACTC1 ACTL6A ACTN3 ACTN4 ACTR1A ADNP AHCY AHNAK AHSA1 AIP ALDOA ANLN ANXA1 ANXA2 ANXA3 ANXA5 ARGLU1 ARHGEF2 BAG6 BUB3 C4B CALR
CAND1 CBR1 CCAR1 CCAR2 CCT3 CCT8 CHERP CKAP5 CLASP1 CLASP2 CLIP1 CLTCL1 COPA CPS1 CPSF6 CSE1L DCD DCTN1 DCTN2 DDB1 DDX17 DDX21 DDX39A DDX3X DDX3Y
DDX46 DDX5 DDX52 DHRS13 DHX15 DHX9 DIDO1 DNAJA1 DNAJB1 DNM2 DSP DYNC1H1 EEF1A1 EEF1A2 EEF1D EEF1G EEF2 EFHD2 EFTUD2 EIF2S1 EIF3CL EIF4A1 EIF4A2 EIF4A3 ELAVL1
ENO1 ENO3 EP400 EPPK1 EPRS1 ERAP2 EZR FANCI FASN FEN1 FIP1L1 FLNA FTH1 FTL FUBP1 FUBP3 GAPDH GARS1 GATAD2A GATAD2B GCN1 GEMIN5 GIGYF2 GLRX3 GTF2I
GTF3C3 GTF3C4 GTF3C5 HCFC1 HLTF HNRNPA1 HNRNPA2B1 HNRNPAB HNRNPD HNRNPH2 HNRNPK HNRNPLL HNRNPM HNRNPR HNRNPU HRNR HSP90AA1 HSP90AB1 HSP90B1 HSPA1B HSPA1L HSPA4L HSPA5 HSPA6 HSPA8
HSPA9 HSPB1 ILF2 INTS10 IPO7 IQGAP1 KARS1 KHDRBS1 KHSRP KIF23 KIF5C KIFC1 KPNB1 LARS1 LDHA LDHB LMNA LRPPRC MAD1L1 MAGED2 MAST4 MATR3 MDH1 MED15 MSH2
MSN MTCL1 MYH9 NACA NADSYN1 NCOA5 NDRG1 NOLC1 NOP9 NR2C2 NUCLEOLIN NUMA1 NUP153 NUP155 NUP214 ORC6 OSBPL10 OSBPL11 OSBPL3 OSBPL9 P4HB PACS1 PACSIN2 PARP1 PBRM1
PCBP1 PCBP2 PCNA PDCD6IP PDIA6 PDS5A PDXDC1 PEBP1 PGK1 PHGDH PIAS4 PKM PKP3 PLOD3 POLR1A POLR1G PPA1 PPP1CC PPP2CA PPP4R4 PQBP1 PRDX1 PRDX2 PRKDC PRPF40A
PRPF8 PSAT1 PSMB3 PSMD7 PTBP1 PUF60 RABGAP1 RACGAP1 RAD50 RAN RANGAP1 RARS1 RAVER1 RB1CC1 RBM10 RBM14 RBM25 RBM39 RBMXL1 RCN1 RCOR1 RFC2 RFC3 RFX5 RIF1
RPA1 RPL19 RPLP0 RPRD1B RPS2 RPS27A RPSA RRM2 RUVBL1 RUVBL2 SEPTIN2 SEPTIN9 SET SF3A1 SF3B1 SF3B3 SFPQ SHC2 SIMC1 SMARCA4 SMARCB1 SMARCC2 SMC1A SMC3 SMCHD1
SND1 SNRNP200 SNRNP40 SORD SPTAN1 SPTBN1 SRP68 SRRM2 SRRT ST13 STAT3 STIP1 SYMPK SYNCRIP TAF15 TARDBP TARS1 TCOF1 TKT TMPO TOP2A TOP2B TP53BP1 TPI1 TPR
TRIM25 TRIM28 TRIM36 TRIP13 TUBA1B TUBA3E TUBB U2AF1 U2SURP UBA1 UCHL5 USO1 USP7 VAT1 VCP VIM VPS35 WDHD1 WDR5 WDR82 XPO1 XRCC6 YLPM1 YWHAE YWHAG
YWHAZ ZNF326
